Organism: Saccharomyces cerevisiae
Source: YeastEnrichr library GO Cellular Component 2018
Set type: genes annotated to a Gene Ontology cellular component

Genes (14):
NPC2, YLR179C, DSC3, SNA4, SNA2, PRB1, YIL089W, ATG15, APE4, SNA3, CPS1, TFS1, GAP1, PRC1

Gene list: vacuolar lumen (GO:0005775)
